# Neoplasms (part 1 of 3)

Organism: Homo sapiens
Source: Harmonizome dataset CTD Gene-Disease Associations
Set type: disease
Association: gene-disease associations by manual literature curation
Measurement: association by literature curation

Genes (8003):
NAT1, CSF1R, EPHA2, ABCB1, SST, IL1B, IL18, SOD2, TNFRSF10A, ERCC1, FASN, KRAS, ENOX2, LCN2, DNAJC10, AHR, AKR1B10, CITED2, PLEKHS1, ARHGAP45, HSF1, LIN28A, WDR74, SKP2, ASIP,
SLC5A5, NOS3, GSTO1, HMGA2, VEGFA, PTGS2, BRCA1, YY1, NQO1, ATF2, TRPV1, BIRC6, CAT, KDM6A, VDR, TERT, PDIA3, PPARA, SRF, PLAUR, ATM, IL2, CDKN2A, DLC1, ID1,
LIN28B, LTF, GSTT1, MYC, OCLN, TOP1, GLP1R, CAPN1, GPX3, CASP3, TP53, BCL2, CDKN1A, BAX, TNF, MAPK1, MAPK3, HMOX1, IL6, CASP8, JUN, NFKBIA, PARP1, CCND1, CASP9,
AKT1, RELA, CYP1A1, BCL2L1, BIRC5, CASP7, GSR, DDIT3, CCNB1, NOS2, PCNA, TGFB1, GSTP1, RB1, FOS, CXCL8, CYP1A2, MDM2, CCL2, NFE2L2, EGFR, GADD45A, NFKB1, MMP9, HIF1A,
H2AX, MAPK8, IGF1, SOD1, HSPA5, CYP3A4, EGR1, CYP2E1, FAS, MMP2, IFNG, CYP1B1, CDK1, CEBPB, TNFSF10, GSK3B, ICAM1, CDKN1B, MCL1, MGMT, ABCC1, COL1A1, SP1, STAT3, SPP1,
CTNNB1, CYCS, GJA1, EPHX1, GCLC, PPARG, ATF3, XIAP, CDK2, BID, ALB, RAD51, APAF1, ESR1, GPX1, MAPK14, CDH1, HSPB1, FN1, CCNA2, ACTA2, ABCG2, BIRC3, CREB1, MAPK9,
TYMS, AR, CEBPA, STAT1, IL10, MKI67, VCAM1, ABCC2, TOP2A, ALDH1A1, BDNF, GSTM1, MT2A, IL1A, FASLG, APP, HSPA1A, SERPINE1, NR3C1, BAD, MET, CCND2, ODC1, DUSP1, LEP,
EIF4EBP1, MTOR, HRAS, PMAIP1, GDF15, SRC, GPX2, ANXA2, CCNE1, E2F1, MAP2K1, EGF, CDK4, G6PD, CCNB2, CCND3, VIM, FGF2, IGFBP3, TNFRSF10B, ATF4, PRKCD, BAK1, CALR, BCL2L11,
CD44, CFLAR, CASP6, GSTA4, IRS1, CDC20, EDN1, RAF1, TIMP1, NR1I2, INSIG1, CCN2, POR, CAV1, CXCL10, TXNRD1, ABCC4, TNFAIP3, IGF1R, SERPINB2, STMN1, CXCR4, F3, CSF2, CLU,
SQSTM1, HSP90AA1, CXCL12, KRT18, TGFA, ID2, IL4, HMGCR, SCD, PTEN, PLAU, ABCC3, DDIT4, SGK1, DNMT1, UBE2C, FSHB, KRT8, MPO, MT1A, XBP1, TH, COL1A2, KDR, HSPE1,
SREBF1, CHEK1, PTTG1, HDAC1, CXCL1, HMGB2, TAGLN, CD14, APOE, TLR4, STAR, BIRC2, KEAP1, HPRT1, HSPH1, PTGS1, RRM2, TXNIP, SLC2A1, TIMP3, S100A8, GSTA2, TFRC, UGT1A1, HSPA8,
CDKN3, AURKA, BBC3, BTG2, LHB, CD36, MBP, PDGFRB, CCNG1, NCF1, XDH, NUPR1, XRCC1, FYN, IKBKB, PCK1, OGG1, CTSD, KRT19, CDC25C, RPS6KB1, FOSL1, GSTA1, ACHE, IGFBP1,
GADD45G, COL3A1, GSTM3, GAPDH, NOTCH1, NEDD9, GPT, PRKCA, GSTA3, CASP2, BUB1, AGT, LDHA, MMP1, AKT2, MCM2, ALDH2, ISG15, PPARGC1A, CP, LDLR, PLAT, KLF6, GSS, CYBA,
APEX1, GHR, KIT, C3, DIABLO, PIK3R1, ACACA, GADD45B, NTRK2, HSPA9, LPL, MSH2, ESR2, CDC6, AKAP12, JUNB, ERBB2, CYP11A1, NOX4, ADIPOQ, EPO, FADD, IGFBP5, SLC11A2, PRC1,
GGT1, JUND, PHLDA1, CDKN1C, NDRG1, MSH6, CKS2, LGALS3, IGFBP2, AURKB, TIMP2, NR4A1, AREG, CRYAB, TXN, NUSAP1, ALAS1, SLC16A1, IER3, INS, SLC1A2, CASP12, CXCL2, PMP22, WEE1,
CYP7A1, NPM1, TPM1, ALDOA, ANXA1, NEK2, JAK1, PKM, FOXO3, MCM5, SLC2A2, PIM1, PROM1, NRP1, PRDX6, MSMO1, ACTB, GFAP, CHEK2, RARA, THBS1, TPI1, F2, PLK1, UNG,
GOT1, CDC25B, INSR, GCLM, SFN, TGM2, TLR2, CENPE, INHBA, MMP3, PRDX1, F2R, CEBPD, PGF, DNMT3A, AKR1B1, MAFF, ABCA1, PON1, G0S2, GLUL, HGF, CFB, S100A10, CASP1,
HMGCS1, DCN, ITGB1, PDGFRA, PPP1R15A, EMP1, CENPF, SMAD3, CYP19A1, HSPA1B, TGFB2, TFPI2, ID3, IFITM1, CDKN2B, CRP, DPYD, CYBB, CYP2B6, SLC40A1, DNMT3B, SOCS3, MDK, SLC29A1, ATP5F1A,
CXCL5, CCNG2, EP300, RPS6, MAP2K2, SLC7A11, CCL5, GH1, SLC2A3, GSTA5, TGFBR2, PBK, AIFM1, ENO1, CCN1, FGF1, BNIP3, HNF4A, PHLDA2, NFIB, IGF2, SRXN1, IFIT1, RBP1, TRIB3,
BTG1, HES1, KLF4, ELOVL6, EPCAM, TTK, SLC7A5, BCL6, EDNRB, UGT1A6, SLC3A2, ITPR1, ADM, MAOA, PDGFA, SPARC, S100A9, MCM6, CREBBP, MT1X, MAP2K4, CAPN2, EIF4E, TAP1, IL12B,
ERBB3, CSTB, SIRT1, TUBA4A, KLF9, RFC3, SERPINE2, MAF, PLK2, FGFR1, BTG3, MAD2L1, EPAS1, CASP4, PGD, RUNX2, TNFRSF1A, CTH, BHLHE40, GSN, PHLDA3, KLHL24, TAC1, MCM4, BIK,
PSAT1, MAP2K6, HSD11B2, XPC, RELB, NGF, FHL1, BRCA2, ME1, ASS1, NME1, POMC, FABP3, HSPA4L, LGALS1, FABP4, CIDEA, TSC2, BUB1B, FABP5, MMP7, SPHK1, EIF2AK3, TMSB10, CES2,
TAT, CD9, KIF20A, ZFP36, EEF2, CDK6, RRM2B, RND3, GSTM5, ABCC5, CCL20, HBEGF, IDI1, DUSP5, ASPM, ZFP36L1, GCH1, MMP14, GSTM2, ARG1, MAP2K3, TFPI, FLT1, CTSB, IGFBP7,
NR1I3, COL18A1, SNAI1, MGST1, MYLK, SAT1, ELF3, CTSL, CCNF, CDA, CDCA8, ALAD, PHGDH, TNFRSF11B, SLC2A4, ATF5, DDB2, EIF2A, PTK2, BAG3, PRKAA1, MGP, ARNT, HSP90B1, ALDH3A1,
RPS27L, ARG2, NR1H3, ALPL, RAC1, LOX, CYP17A1, ANXA5, RARB, NAMPT, HSPD1, GPAT3, FOXA2, WNT5A, MAP3K1, SNCA, FTH1, MMP13, GSTM4, DUSP4, ANGPT1, PRL, ASNS, VLDLR, HSD17B2,
CKM, ADD3, IL12A, TCF7L2, IGFBP4, ANGPTL4, TNFRSF12A, GRIN2B, TSC22D1, CYB5A, SLC31A1, MTHFD2, CLDN4, GCK, PRLR, TK1, CCNE2, PGR, RGS2, GRIN1, PLA2G4A, BHMT, NHERF1, KRT17, AQP3,
PIR, FOXM1, KPNA2, CALD1, KIF23, ANGPT2, ACO1, TSHB, CPT1A, E2F3, CYP3A5, CALM1, BECN1, FXYD3, SERPINH1, FOXO1, TSC22D3, GRB10, EPHX2, RPL6, ARHGDIA, COL6A3, TNFRSF1B, VWF, RRM1,
PRKDC, LITAF, VDAC1, PRDX2, PDK1, RBBP4, HSPB8, PTGR1, JAK2, APOA1, SULT1A1, CCL3, MAP3K5, GAP43, DES, PRNP, PDIA4, MIF, EEF1G, AGR2, SPAG5, APOB, DUSP6, ENO2, ATP5F1B,
LMNB1, PRKCZ, CDCA3, EGLN3, ANPEP, IFIT3, SFRP2, PAWR, RBPMS, CYP2C9, SRGN, PKP2, EIF2S1, BCO1, ACSL1, ALCAM, CDH2, GPX4, ERCC2, MCAM, KRT5, DFFA, SPON1, EIF4G1, RAD23B,
PPM1D, PGK1, CBR1, NDRG2, SLC1A5, DKK3, MME, ITGAM, CYP26A1, HSD11B1, RHOB, POU5F1, PTX3, TP53INP1, ZBTB20, PTHLH, HAMP, ACAA2, TMPO, ALDOC, ATP2A2, ITGB2, BGLAP, ADAM17, POSTN,
SLC39A8, S100P, MCM7, AQP1, CDC25A, PLPP3, HSPA2, EPOR, AFP, BMAL1, NFIA, FKBP5, RAD51AP1, S100A4, EZR, TGFBI, CDC34, CA2, PRKCB, OAT, IL1RN, TPD52L1, FOXA1, TF, HIPK2,
MFGE8, TPX2, NOL3, S100G, TYMP, RBP4, BMP4, CREM, LGALS8, CFTR, FDFT1, HSD17B10, DLGAP5, MXD1, CXCL14, MIR21, UCP2, IL1R1, PKLR, CD74, HSPA4, MAPK10, GPRC5A, CTSH, ANKRD1,
CAMK2A, MARCKS, CSF1, CCL7, CHUK, SCNN1A, PDCD4, PTP4A1, CDKN2C, MT3, NTRK1, IFRD1, B2M, GLIPR1, G6PC1, ELK1, NPPB, ENO3, LIG1, FBP1, FBXO32, ABCC6, CXCL9, PTGES, FDPS,
TFF1, KCTD12, UBD, ACO2, TFF3, ECT2, STOM, MAP1LC3B, MT1E, ACTG2, MAPT, BLVRB, ETS2, VCAN, PLA2G2A, STC2, CHI3L1, SLC13A3, DNAJB1, TSPO, PKDCC, RASSF1, DNAJC3, TNFSF11, ACLY,
TGFB3, WFDC2, SHMT1, BSG, CYP26B1, CAMK2B, RSAD2, NDC80, ZEB1, RORA, CANX, ENC1, KLK3, HMGCS2, GPNMB, SLC20A1, PPP3CA, RPSA, CEL, FANCD2, LAMC1, BGN, AHRR, ACADVL, TNFSF9,
C1QA, S100A6, DKK1, SMAD2, ENPP2, CKB, PDE4B, NFKBIZ, ACE, PLK3, ADH1A, DUSP10, NFIX, GFRA1, THBD, LDHB, COL4A1, SOCS2, IL1R2, GATA3, GAD1, SULT2A1, DHRS3, FABP6, CYP2A6,
CLDN1, TACC3, TRIP13, DHFR, HBB, CDCA5, FZD1, CTTN, STK17B, CLDN2, CFD, SLC38A2, FKBP4, EGR2, IRF1, DAPK1, MCM3, BCL3, AHNAK, TJP1, ASPH, CSRP2, CDC42, NCF2, TFAP2A,
MAPK13, SP3, AKR1C1, NUCKS1, TXN2, ECE1, AK4, PML, MYBL2, HNRNPA2B1, FABP1, NFKB2, TKT, HMMR, TCF4, SOX4, SLC1A3, CD38, XRCC3, MELK, ATP7A, LYN, S100A11, GPD2, XPA,
SREBF2, EIF5A, ITGA3, DNAJB4, HOXA5, ACKR3, P4HA1, PLD1, FST, KIF2C, CRIP2, CLDN5, SMAD7, PFKFB3, RANGAP1, KITLG, SRD5A1, KCNH2, QSOX1, PECAM1, IFITM3, ARHGDIB, PLCB1, APLP2, PPP1R3C,
REL, IDH2, ATP2B1, PROCR, IER2, IL7, NFKBIB, KLF5, SELENBP1, ANXA3, TNC, ITGAV, HMGB1, NRG1, DMBT1, KAT2B, COL5A2, TFDP1, SNAI2, FBXO5, POLA1, MYH10, SCARB1, VEGFC, PRKCE,
NPY, FEN1, YWHAZ, IL4R, CRABP2, MX1, NUCB2, ARL6IP5, RXRA, RGS16, CYP24A1, ABL1, GAS6, CPE, FMO5, COL12A1, HNRNPH1, RAC2, CELF2, TP73, EEF1A2, RRAS, PTPRG, PPM1A, RACGAP1,
RHOA, BCL2A1, IL33R, ASAH1, ATR, PROS1, NRIP1, NREP, PER1, IRS2, LHCGR, LCAT, GATA6, COX5A, PSMD12, H3-4, CEP55, PTPRD, F8, SQLE, P2RX4, PPP1CB, PELI1, EFNB1, APOA4,
ZMAT3, TEK, HTRA1, SESN2, NFIL3, DST, RAMP1, IVL, GAS1, EEF1A1, SLC30A1, KLF10, PPP2CA, GNMT, EIF5, F5, XRCC6, RPL3, HPCAL1, NFE2L1, IL17RB, EIF4B, CD86, USP18, IHH,
CYP2S1, DNAJB9, EDNRA, SESN1, H1-2, ACTC1, NCAM1, NR2F2, SKAP2, PERP, CBR3, CHAC1, NCOR1, LYZ, RPS6KA1, SORT1, ZBTB16, THY1, GSTK1, DPP4, SMYD3, YES1, SLC48A1, LEPR, PTGDS,
CPT2, MYL9, CXCL3, TUBB3, EFNA1, RIPK2, RHOU, FCGR2A, ATP1B1, PSMB5, XRCC5, FGF9, PLSCR1, SOX17, ATG5, UGCG, FANCC, NMT2, BTF3, IFI6, FETUB, TINF2, BMI1, DNAJA1, PDGFB,
PFKP, IKBKG, HMGA1, RRAD, MCM10, DSC2, ABHD4, NET1, MDM4, HBA1, DDIT4L, ARPC1B, CLDN7, ST3GAL1, ITPR3, CD59, TST, CAPG, GRIA1, YWHAE, SHC1, CEACAM1, CD40, DHCR24, FADS1,
SULT1C2, BNIP3L, MYOF, SHCBP1, EEF2K, KRT14, HSD3B1, ADRB2, FHL2, LEF1, SLC22A5, HK2, UCP1, TUBB, AHCY, LMCD1, FBLN1, PAICS, TMEM97, CLDN3, ATP1A1, TM4SF1, PIGR, ELAVL1, SDC2,
LAMC2, UGDH, FOSB, CYP2D6, ITGB5, ERCC4, SHH, KYNU, GRIA2, ELOVL5, OPTN, GPC1, PIK3R3, FLNB, DBN1, COL4A2, BCL10, ABCB4, FZD5, COX17, ATXN3, ATP7B, PAM, BAG1, PSMA4,
PSRC1, NRAS, CES3, SDC1, HELLS, SLC2A5, KNG1, NT5DC2, FZD2, MAP3K6, TAGLN2, PTK2B, BRAF, CD40LG, IRF7, ACTA1, PTCH1, PSMB4, NCAPG, EFNB2, TFDP2, ARRDC2, VASN, PDK4, ORM1,
SELENOP, TP53I3, SLC23A2, CYP4A11, PDLIM1, FOLR1, E2F8, STAT2, GPER1, NLRP12, KRT15, CSE1L, TSPAN8, PRDX3, IGFBP6, ESPN, DUSP3, DCXR, SCD5, SLCO2A1, COL5A1, WSB1, CNN1, SLC6A8, GLA,
SLC25A4, FTL, BMP7, ECH1, ERN1, MAP4, SIAH2, KCNK1, HACL1, ATP2A1, BCR, CCT6A, GLS2, CGREF1, SYNCRIP, PSMD1, BAMBI, ATP6V1A, PIGA, LY6E, RGS4, UCHL1, TUBA8, PELO, COL2A1,
GMNN, NOS1, CTSS, ATP5IF1, UBC, SEMA3C, CST3, MYB, RFC4, BCL2L2, ACOX2, SLC27A1, VCP, ZFP36L2, ATP8B1, PNRC1, SOX2, THRA, ACADM, IL24, NR5A2, COL6A1, APOD, ALDH1A3, PAX6,
MUC1, EREG, GPAM, PSEN1, CAMK2G, ITIH2, PDLIM5, MPST, NNAT, AIF1, OLFML3, KIF20B, FANCG, RARRES1, RHEB, COTL1, CCPG1, ACACB, CTSC, PLOD2, RTN4, LIFR, HERC5, SP4, RGS5,
PPL, SLC5A1, CDC14B, TRA2A, POLE2, MAP3K8, RCAN1, UNC5B, CHRNA4, AK3, FUT8, EIF3A, CRK, CA12, TMT1A, GLI1, DDX17, CYP7B1, COMT, UHRF1, RAD50, PCK2, LAMB3, MTUS1, TNFRSF21,
APOC1, PLK4, FDXR, NR1D2, MAT1A, DAB2, DGAT1, CENPA, SPC25, FCHSD2, TCF21, AKR1C3, DVL1, SIVA1, PTH1R, MLLT11, THRSP, CYP3A7, ECI1, SFRP1, IL13RA1, GRB2, KRT6A, VRK2, C1S,
GCNT2, MKNK2, SOX18, ALOX12, NDUFS1, SPSB1, OLR1, EZH2, PSMB3, CDCA2, CKAP2, SRM, PTP4A3, SNCG, TRAF3, DYRK2, RHOBTB1, TPM3, GJB2, HAL, WNT4, VCL, CD80, NFKBIE, BASP1,
CSNK2A2, NAB2, DUSP2, IL11, IGF2R, ROCK1, POLB, WIPI1, SRSF1, ADORA2B, TTR, CD27, EDN2, MYL1, CLTC, RBMS1, PPP1R1B, MR1, AHCYL1, STC1, SORBS1, AGXT, NID1, TOP2B, KIF22,
CDK5, NR0B2, ITGA5, MGST3, NES, CABLES1, PRKCI, SMOX, SAA1, INHBE, DCK, EMP3, CS, STAT5A, ALOX5AP, LBP, WT1, GLS, NEAT1, TMEM47, NCOA2, PER2, IDH1, HADH, CKS1B,
MAPKAPK2, GEM, ACADL, LCK, CSNK2A1, BACE1, AGER, ZFAND2A, PLEKHF1, P4HA2, SQOR, RGS3, NBN, RAD51C, MT1F, PSMA5, PDPK1, GNRH1, SLC10A1, STAT6, IL33, INHBB, FBN1, MYCN, FGF7,
PON2, GATA4, CRKL, SYNPO, NEK4, NPTX1, EML2, TIMM23, ALOX5, UGT2B17, LMNA, CX3CL1, MT-CO1, WNT6, FAM171A1, ACOX1, LTBR, GAS7, DTYMK, ZKSCAN1, MT1M, QKI, KRT80, KIF11, ERRFI1,
SLC12A2, AXL, NFAT5, CD47, ID4, CYP2C19, AQP9, CFL1, ERCC5, HDAC2, LOXL2, PDLIM7, GOT2, UGT1A7, ALAS2, MGST2, NEDD4L, RUNX1, MEIS2, PKIA, UBE3A, IRX3, CLCF1, TENT5C, SCGB1A1,
ARRB1, EI24, TRIB2, DAXX, SDC4, PIK3CA, PSMB2, MB, PTPN6, CAMK4, ALDH3A2, MAFG, ARRDC3, SLPI, ABCB11, STIP1, ANXA4, GAL, INMT, ADCY7, LRRFIP1, LTBP1, UROD, PDLIM3, CD70,
LY6D, HEY2, HK1, SOCS1, RBL1, CD24, YWHAB, PPIF, DYNLL1, RACK1, H3-3B, KIF15, TNFAIP8, PSMC2, IER5, PRMT1, ESPL1, GINS2, TIA1, DDC, TIPARP, BCHE, HNRNPA1, EMP2, PF4,
KCNMA1, IREB2, TRAF4, TUBB6, CDKN2D, RANBP1, MYO5A, ALDOB, SLC22A8, OS9, RAN, NGFR, FKBP11, SLC7A2, FHIT, BACH1, XRCC4, RPA3, FGD4, GPD1, DBP, VASP, NTF3, ADAMTS1, SOX9,
PSMB6, RASA1, SERPINA6, IFI44, BIN1, FIGNL1, ESRRG, TGFBR3, GDF10, RUNX3, NFATC1, LGALS3BP, BMP2, NQO2, TUBA1A, PDIA6, UPP1, FGF21, NAT2, LBR, TENT5A, CCN4, COLEC12, KLF13, TFF2,
FADS2, CES1, MPZL2, SLC16A4, PDXK, PRSS8, MT1G, NR2F1, TOB1, PSMC4, COQ8A, ASF1B, ACSL5, ADRA2A, H6PD, FANCI, CD55, MXI1, AGO2, TWIST1, SLC22A7, MPG, AVP, CD68, ATF6,
MEF2A, SOX11, PSMC3IP, ST3GAL5, EGR3, DUT, CIRBP, AKR1C2, PLG, STS, LIF, AKR7A3, FKBP1A, TRADD, DCLK1, P2RX7, BARD1, SLC16A3, SERPINB1, DHRS9, NAB1, MAPK7, NIBAN2, NOTCH2, FSHR,
CACNA2D1, DBF4, CSNK1D, RBBP6, PTMS, ATP2B4, STK39, ALG2, FAF1, SUV39H1, KAT6B, APH1B, SDF2L1, CLK1, TRAF1, CD63, MEF2C, TBX3, NR1D1, GSTT2, CRH, S100A13, RUNX1T1, CAV3, TRIM24,
RAB8B, HMGN2, ZWILCH, KRT23, CLTB, PTPRE, CUL3, PDX1, DCT, ANK3, PBX1, CLCN3, TIMELESS, IFNGR2, GM2A, HAO2, ZWINT, SMPD3, PC, SULF2, RPS6KA3, PLAGL1, PTPRF, PPARD, SELP,
TGFBR1, DRD2, CPA1, KLK6, RGL1, MLPH, IL5, UBL3, OSBPL10, FAM110C, LSS, RFC5, SPTBN1, HIGD1A, GINS1, RBL2, P4HB, IL6ST, FGFR3, GJB1, NECTIN3, SLC47A1, PSMA7, FNDC3B, S100A1,
TIPIN, NUDT4, GABARAPL1, NGEF, PLTP, RARG, ABCD3, MALAT1, OSMR, UBE2T, MLH1, DHCR7, ITGA6, KLF2, ALDH6A1, GUSB, HPGD, LAMB1, TRIM2, CHAF1A, NIBAN1, EBP, SFTPB, TUBB2A, PIK3R2,
BORA, CIT, ROBO1, HTRA3, MYD88, ITGA1, SOS1, SLC12A4, CALB2, GSPT1, ESM1, DLK1, HJURP, CTSK, ACAT2, HEXB, ACP5, SELL, BCL2L12, GRIN2A, HSD17B7, SLC39A14, SLC6A6, PALLD, HSP90AB1,
GLRX, DLX2, RASL11B, HSD17B1, SPTLC2, CYLD, CRYL1, DUSP14, NRTN, FOXN3, EEPD1, WNT3A, EHD3, DNAJC9, TNFRSF14, SASH1, KDM4B, ACTG1, PROC, ISYNA1, TRAF6, BLM, FMO1, HBP1, GRIA3,
KIF1B, HOMER1, NUCLEOLIN, DGAT2, EHMT2, COX6A2, CD52, BSCL2, DACT1, TFAP2C, LSR, ECM1, PTBP1, PFKFB4, CDK5R1, ETV4, MTHFD1L, PRKAB1, LIMA1, FGL1, ORC1, PPM1B, TNFAIP6, PCSK5, VHL,
AXIN2, SPON2, SLC39A4, CCT2, CRYZ, GOLGA8A, PHF20, S100A2, SRRM2, TCF7, TRA2B, RLIM, F2RL1, HSPA1L, OSGIN1, PARK7, PNPLA2, FGG, AS3MT, AHSG, MX2, SELENOW, SIK1, TUBB2B, LAMA5,
RAB31, ACY1, EFHD1, H4C3, DAPK3, TCF3, UGP2, RSRP1, IQGAP1, SEPHS2, MAP2, SLC19A1, ZNF552, LRP1, CEBPG, SORD, PDE8A, CDK13, ABTB3, GCNT3, FXR1, TIE1, PALS2, FOXC1, CYP27A1,
HERPUD1, CFI, ITGB6, FUS, IFIT2, MTF1, SPTAN1, EVI2A, PPAT, RECK, DFFB, ABHD2, OLFM1, SERTAD1, MEOX2, BDKRB2, PKNOX2, ADIPOR2, KIFC1, KRT1, TRIB1, PDE4DIP, H1-0, P2RY2, PA2G4,
FAM111A, KCNK5, MATN2, PIK3R5, GNAT1, TUBB4B, NFE2L3, NDUFS8, WNT11, FAM162A, DAD1, ELOVL1, FBP2, OAZ2, VIL1, ATP5PO, RNF34, CACYBP, PPBP, BMF, LYSMD2, CUL5, RPS7, NEFH, NCAPH,
TRAF2, CCR2, SLC6A3, RBM25, BAIAP2L1, TRPM4, CDC27, SPINT2, MSI2, MYOG, GIPC2, CAVIN1, GSDME, SDS, RASGRP1, EIF4G2, DICER1, ST13, CD4, RPL10, CAPRIN1, CISH, MYH6, ABCG1, NR4A3,
GTSE1, PSMA1, TLR3, SAP30, EPB41L2, NIFK, CBFA2T3, MED27, NMT1, NCKAP1, LRR1, HAVCR1, AKR1A1, C1QB, COL6A2, NASP, TNFRSF25, AGRN, SLC7A7, TSC1, DHRS2, KDELR3, PTPRK, CYP2F1, CADM1,
CSF3, NR5A1, GNB1, DEPP1, PRKAA2, LUM, ISG20, PIK3CD, ADAM19, PITPNC1, NFYA, LIMCH1, STBD1, ARL4C, H2BC5, ACVR1C, TRIM63, RAI14, CCL4, UGT1A9, CALB1, NUF2, CSRP1, AKAP9, TNFRSF19,
ANLN, WWOX, GSK3A, IFI27, TPP1, GPT2, PER3, SCARB2, ERBB4, MASP1, PPA2, MIR22HG, MRPL49, GSTO2, ISCA1, PI4K2B, GCA, PRRC2C, CCNA1, ETS1, IL6R, ACSL3, DIP2C, SERPINB8, CRABP1,
FGA, RGS10, DEK, ARL4D, ANK2, ASGR1, TAX1BP3, CAPNS1, MCF2L, SMPDL3A, CXCL16, FAM107A, JAG1, PSMB1, PSMA2, UBE2I, TRPC6, SERPING1, IFI30, H2BC21, PSMC3, LAPTM5, MMP12, LPAR1, PSMB9,
PPIH, CDT1, POLD4, AVPI1, GP1BB, HSPB3, CD3D, MYL6, TACC1, MFAP2, CIITA, MACF1, PAX8, IKBKE, SERP1, MBNL1, MYH14, PGC, NAIP, COPE, DAP3, PIP5K1B, CALCA, CXADR, DKC1,
CAV2, PGM1, SLIT2, ATF1, DLAT, IFNA1, ATP5MC1, A2M, RXRB, ADA, MVD, LTA, GBP2, RND2, PSAP, TGM1, HAS2, AP1S1, HNRNPR, HPD, COCH, XAF1, PAK2, PENK, COX5B,
YWHAQ, ITGB3, RET, CACNA1C, PTPN1, FCGR2B, KRT16, GALNT7, ATOX1, GALT, LGALS4, AGTPBP1, BOP1, MPRIP, WIPF1, GAMT, FGFR4, MYH7, CTNNA1, RAMP2, MRC1, GRPEL1, ATP1B3, CHORDC1, GDA,
ILK, FKBP1B, HOPX, EEF1D, UBE2L3, TANK, FOXP3, TPMT, SARDH, CCT7, HMGCL, IFITM2, MBD1, RRBP1, ZYX, ITGA2, NAP1L1, MOK, E2F4, MIA, MIS18BP1, GPSM1, PYCARD, WDR4, FXN,
ARMCX3, FARS2, JCHAIN, SGK3, TSPAN4, NKAIN1, HLA-F, HOGA1, ABCG5, RELN, BDH1, CD8A, RHOC, KMT2A, TNNI3, GBE1, S1PR1, FAH, SORL1, SERPINA7, SLC1A4, FUBP1, JMJD6, SLC7A8, TIMM10B,
MEST, PYGB, WWTR1, CD151, ALDH4A1, SLC67A1, TOPBP1, TNFRSF11A, FGFR2, TFAM, DIO1, NPC2, SERPINB5, SPDL1, EGLN1, PLS3, MED1, IRF9, PSME1, TPT1, TIAL1, FAM20C, RGS17, FGF13, DNAJB5,
SESN3, CNN2, MN1, STK17A, DNAJC2, CIDEB, INSL6, SMURF1, LMO2, RBM17, TRIM38, PLAA, CAVIN2, MAPK12, TRIM16, SAA2, BCAT1, NEFL, TMSB4X, MYLIP, ANXA6, SLC25A25, SMC4, TPD52, BCAR1,
LAMA3, BCAP31, ASPHD1, LY75, MMP10, NUDT18, CYFIP2, NANOG, PRKD3, GRINA, SULF1, SLC19A2, FLNC, SNX10, PLCE1, PLP2, HEPH, TJP2, LMO7, RHOQ, TYROBP, ZFPM1, ZMIZ1, GMDS, PAFAH1B3,
MFN2, AGPAT2, CRIM1, PLXNB2, EHBP1, AK1, PAFAH1B1, JUP, DNAJB6, E2F2, GREB1, SMC2, FMO2, HOXA9, PBX3, SPRR1B, COMMD3, PPIA, CHRNA3, MAT2A, KRT10, FABP7, CYB5R3, CPT1B, NSD2,
RGCC, OGT, CREG1, UBE2L6, RORC, AK2, ERCC6L, NABP1, SET, KNSTRN, TNFAIP2, NME4, IMPDH2, VAT1, PLIN2, MACROD1, QPCT, PDP2, PLD3, ABCB6, PTPN21, PCYT1A, REEP5, PMS2, EIF4EBP2,
MAP3K4, CRYAA, BMP5, UQCRFS1, EPS8L2, FOSL2, TCF19, PODXL, PDE5A, EXO1, IFI27L2, EPB41L1, OSBPL5, POLR2L, ARHGAP19, RGMB, HFE, ATAD2, HSD17B11, ARNT2, HDAC3, MAPK11, FBLN2, MFAP4, DDR1,
RBBP8, ARF1, PRKCH, PLCB4, DENND2B, CHFR, POLR1H, SHB, VARS1, RGS20, MTF2, SP110, ME3, LRIG1, TAX1BP1, FILIP1L, DEPDC1B, NDUFS3, SH3BP5, AQP4, SDHA, CAMK2D, MYO1B, DLD, TMPRSS2,
COX10, SERPINB9, HNRNPU, PINK1, ETFA, COL8A1, MTHFD1, MSX1, SOAT1, CYP4B1, TGIF1, FAT1, SERPINA3, ST6GAL1, GUCY1B1, PDZK1, IRAK1, NTN4, STEAP3, FAM110B, MAD1L1, FOLR2, ADAMTS2, MEOX1, EFNB3,
NFATC4, PKIB, MIR34A, SEC31A, ZFAND5, TFR2, SFTPD, MLEC, MCCC2, FUCA1, CARD10, LRBA, IFRD2, GRN, LRAT, DSP, CAMK2N1, SPRR1A, ABCC8, RDX, CYP2C8, TNNC1, MIR150, SRRM1, PSMB8,
TBXA2R, SMAD1, WARS1, TCP1, S100B, CCL11, FCER1G, CLMN, RIPK1, RFC2, SCN1A, YWHAH, MAPKAPK3, CTBP2, FZD7, DLG1, TCF12, SLIT3, ACADS, VEGFB, SPAG9, MAP2K7, PRPS1, CAP2, TUFT1,
TJP3, SRSF5, RPL23, HTRA2, NFIC, NCOA3, PEBP1, MAL, HNF1A, WNT10A, SLC66A3, RFFL, XIST, REST, CUX2, ARPC4, SLC30A10, MOXD1, CDCP1, WWC1, GYPC, TM6SF1, BCO2, YPEL2, MAOB,
AOX1, SFPQ, SELE, TYR, HSD17B4, ELN, PRSS23, ADH4, MTTP, PFKM, GRK5, CHPT1, EIF1, IRAK2, MT-CO2, CHAT, PPP1R13L, PNO1, COPS5, MGAT3, WRN, MAP4K2, LARP4B, BCL7A, BRMS1,
CLDN14, ADCY6, PPP1R14A, KISS1, MMP11, XPO1, CD34, RAB20, DYNC1H1, PSD3, PRICKLE1, RALGDS, IRF8, IL13, F10, ALDH1B1, GDPD5, OGDH, IMPACT, GABRP, PCF11, APLP1, ERC2, WLS, CLEC11A,
PDE7B, CRLF1, INSIG2, HNMT, SLC4A1, STAT5B, TTC3, CCT3, BCAR3, LIPA, IDE, HEY1, MYH9, DAG1, SLK, ANTXR1, BRD2, ABHD5, STARD4, CASK, GNB2, GALM, LYPLA1, HMGN3, ANKRD10,
NEXN, MAPRE1, AKAP1, HINT1, BBX, HDC, NR4A2, GNAS, CFH, PTPN11, SLC8A1, PAPSS2, CA3, MVP, C4B, GLDC, GRB14, H19, KRT7, PSMB10, FSTL1, PCDH7, ANKRD12, MRE11, MDH2,
CCR5, MANSC1, SETMAR, TRIM23, MAP4K5, TCIM, MDFIC, SNRPE, SIN3A, HSPA12A, PDSS1, GAS2L3, MEIS1, BCL2L13, SOSTDC1, NUDC, ARL3, PLLP, FZD6, FZD8, TMEM45A, SGCB, KCNE3, PNKD, TFB1M,
PTPRA, DEPTOR, SCAMP5, RAD17, PAH, PNP, RND1, DBH, VIP, MIR193A, MIR638, HNRNPAB, KNTC1, DLL1, RABGGTB, FOXP2, ANGPTL2, CENPU, UTRN, ITGB3BP, ARHGEF3, MAG, ACP3, RPL10A, SERPINA1,
LIPC, BOK, RETSAT, MTSS1, IFNGR1, ABLIM1, STRA6, SMAD6, DNAJA4, NUDT1, OAS1, ARHGAP18, SLC41A2, BST2, PROX1, XRCC2, FAIM2, RFC1, CASP8AP2, MFHAS1, IPO4, RHBDF1, LIMK1, DIDO1, NPDC1,
TNFSF14, IL9, PLEKHA5, IDS, PGLYRP1, PACSIN2, SYT12, ANP32A, CDH13, H2AZ1, PPP1R10, EIF4A2, HMOX2, PPP1R12A, TPM4, ADORA1, ADAP2, SNAPC1, MYF5, LLGL2, GET1, SLC49A4, DBNDD2, MICA, HECTD1,
THRAP3, FAM168A, MRPL33, RBM47, CSGALNACT1, APC, CD83, ARC, ECHS1, RNASE4, PHYH, HOXA1, NCAPG2, PVALB, ANG, EIF4A1, ILF3, FGB, RAD54L, PRKD1, NAV2, EXOSC2, CMPK2, MID1IP1, CACNA1D,
PZP, SON, SPINK1, FAM107B, DDX3X, SPC24, ESCO2, PSMD14, MEN1, PKD2, TOB2, PDCD2, GPRC5C, NUMA1, ITIH5, ATP2A3, SGO2, PLEKHB1, DEDD, CUL4A, CYB5R1, SMOC1, MEG3, SYVN1, CDS1,
PTPRN2, SH2B3, MSH3, MKLN1, FH, SRPK1, GIPC1, KRT75, FBXW2, CCK, ABCG8, SAA3P, OXTR, CSRP3, AMBP, IVNS1ABP, SOHLH1, TP53I11, MRPS18A, GTF2F1, RALB, LANCL1, MIR200C, EXOC4, MLF2,
GTPBP1, TRAM2, MYOM1, CDC45, PRR16, SPRR2A, MDC1, NCOA4, RPA1, APOM, CLCA1, GGH, IL2RA, RDH11, SYNJ2, CLGN, CYP8B1, PLCG1, CBS, AGTR2, CHKA, CDH11, RYR2, ITIH3, SRSF2

Link: http://ctdbase.org/detail.go?type=disease&acc=MESH:D009369
